Organism: Homo sapiens
Source: Enrichr library ProteomicsDB 2020
Set type: proteins with high abundance in a cell line or tissue by mass spectrometry
Resource: https://www.proteomicsdb.org/

Genes (271):
ACADSB, ACSF2, ADAM15, ADAT1, AGAP2, AGR2, AHDC1, ALDH4A1, ALDH6A1, ALDOA, ANKRD50, ARF1, ARFGEF3, ARFIP2, ARHGAP39, ARL6IP1, ATP5F1A, ATP5F1C, ATP5PB, ATP6AP1, ATP6V0D1, ATP6V0D2, BARD1, BAZ2B, BCAS1,
BCOR, BLTP2, BPHL, BPNT2, CADPS2, CALCOCO2, CALML5, CAMLG, CAMSAP3, CAND2, CASZ1, CBFA2T2, CCDC127, CCT6A, CCT7, CDC42BPA, CDK17, CDR2L, CEACAM6, CHD7, CLIC3, CLMN, CLN3, CLTB, COG1,
COMT, CORO1B, COX7A2, CRABP2, CRAT, CRIP1, CSNK1A1, CSNK1G3, CSPP1, CYC1, CYP1B1, DBI, DCXR, DEGS1, DHCR24, DHRS13, DNAJA4, DOP1B, DSP, ECH1, ECHS1, EFHD1, EI24, ELAPOR1, EPC1,
EPHA1, EPHB3, EPN3, EPS8L1, ERBB2, ERBB3, ERGIC1, ERMP1, ETFA, EVI5, FAAP100, FASN, FBXO11, FBXO45, FCER1G, FDPS, FDXR, FER1L4, FHIP2B, FLAD1, GATA3, GCAT, GDPD1, GDPD3, GFRA1,
GFUS, GGCT, GGPS1, GLRX2, GOLGA5, GPD1L, GPRC5C, GRAMD4, GRB7, GTF2IRD1, HACL2, HEATR6, HID1, HMG20A, HMGB3, IARS2, IDH2, IGFBP5, IPO4, ISOC1, ITFG1, ITGB8, KCTD3, KDM6A, KMO,
KRT15, KRT18, KRT19, KRT7, KRT8, LARP6, LATS1, LDAF1, LGALS8, LIMCH1, LLGL2, LMBRD2, LRRC59, LYPLAL1, LYST, MAGOH, MAGOHB, MANSC1, MCCC2, MGST1, MIF, MLPH, MOCS3, MPP2, MREG,
MRPL12, MRPL18, MUC1, NAXD, NDEL1, NDUFA13, NDUFAF6, NDUFB9, NDUFS6, NDUFS7, NHERF1, NIPSNAP1, NKIRAS2, NME2, NME3, NOTCH3, NUDT8, NUDT9, PAFAH2, PATZ1, PCBD2, PEX13, PHAF1, PHB1, PHF12,
PHF21A, PHLDA2, PHLDA3, PICK1, PLXNA2, POLI, PPP1R13L, PPP4R3A, PRDX2, PRMT6, PRODH, PRSS23, PSMB6, PSMD5, PTRH1, PTRH2, QSOX1, RAB25, RAB2A, RAB3D, RABAC1, RARS1, REEP6, REST, RGL2,
RPS12, RPS6KB1, RSAD1, RUSC1, S100A11, S100A14, S100A16, SACK1H, SDC1, SDSL, SELENBP1, SENP6, SENP7, SERINC5, SIDT2, SIK2, SLC25A1, SLC25A5, SLC30A6, SLC44A2, SMYD3, SNX14, SPATA20, SPTBN2, SREBF2,
ST3GAL1, STARD13, STARD3, STUB1, SURF2, TACO1, TACSTD2, TBX3, TFAP2A, TFAP2C, TGFBR1, THEM6, TMED10, TMED3, TMED7, TMED9, TMEM132A, TMEM205, TMEM50A, TMEM62, TNRC18, TNRC6C, TPCN1, TPD52, TRERF1,
TRIM59, TRIP11, TSPAN13, TTC21B, TUFM, TYW1, UBE2Z, UQCR11, UQCRC1, UQCRC2, UQCRH, USP32, USP40, VPS37C, WWC2, WWOX, XYLT2, YIPF6, ZBTB7B, ZNF385A, ZNF516

Gene list: Breast HCC-2218 PDB:200004 HCC2218 R3-1
